# heterochromatin boundary formation

Organism: Sus scrofa
Source: Gene Ontology annotations
Aspect: biological process
Evidence codes: IEA electronic annotation

A process that forms a boundary that limits the spreading of heterochromatin along a chromosome.

Genes annotated directly (1):
- UBR5 (ubiquitin protein ligase E3 component n-recognin 5): involved in, IEA

Identifier: GO:0033696
Synonyms: regulation of extent of heterochromatin formation
Parent terms: is a heterochromatin organization; part of heterochromatin formation
